T cell, Peripheral blood, Non-small Cell Lung Cancer
Homo sapiens, CellMarker 2.0

Cell Ontology: CL:0000084
Papers: Peripheral blood and tumor infiltrating lymphocytes in non-small cell lung cancer: analysis at the population and clonal level. Tumori 1990 (PMID 2175060) | Defined tumor antigen-specific T cells potentiate personalized TCR-T cell therapy and prediction of immunotherapy response. Cell research 2022 (PMID 35165422)
Tissue: Peripheral blood
Condition: Non-small Cell Lung Cancer

Marker genes (6):
- CD2 (CD2 molecule): experiment (PMID 35165422)
- CD247 (CD247 molecule): experiment (PMID 35165422)
- CD3: experiment (PMID 2175060)
- CD3D (CD3 delta subunit of T-cell receptor complex): experiment (PMID 35165422)
- CD3E (CD3 epsilon subunit of T-cell receptor complex): experiment (PMID 35165422)
- CD3G (CD3 gamma subunit of T-cell receptor complex): experiment (PMID 35165422)
